Oropharyngeal cancer adult
Homo sapiens, Enrichr library Rare Diseases GeneRIF Gene Lists

Set type: genes associated with a disease
Resource: https://www.ncbi.nlm.nih.gov/gene/about-generif

Genes (180):
MTHFR, TP53, MIR9-1, LEPR, KRAS, MIR9-3, VPS37A, DSP, FGFR3, GALR1, MYOF, HIF1A, MET, MDM4, EGFR, LGALS9, GSTM1, BCL2, IL1A, LEF1, SPARC, HHIP, HRAS, E2F1, IL6,
GAL, TGFB1, DEK, ALDH1A1, PSMB10, HIPK2, S100A8, LHPP, MMP9, MIR196A2, MKI67, ADH7, FASLG, PTHLH, SPP1, NFKB1, GSTP1, TERT, MIR34A, MMP7, CTTN, MIR200B, MDM2, BBC3, GLO1,
IGFBP3, IL10, SERPINB13, ANO1, MARVELD2, DELEC1, CADM1, PTEN, LOX, MIR210, GNAS, LAMC3, SSTR1, SOD2, CLDN7, FGFR4, SYCP2, KRT17, RAB25, BUB1B, SKP2, CLDN1, JUN, VCP, GALR2,
PLCE1, KRT19, MUTYH, NEIL1, CDH2, AKT3, TNF, RB1, MIR363, CLPTM1L, TP73, DACT2, DKK1, MIR20B, MIR499A, EPHX1, MIR122, SDC1, BIRC5, E2F2, S100A12, TLR7, FAS, TLR5, MIR9-2,
CD274, CTNNB1, ZIC4, ADH1C, CDKN1B, MIR155, LRIG1, SERPINB9, CDK4, VEGFA, SST, CYP1A1, MCL1, BMI1, GSTT1, RARB, PTGS2, KLF6, DAPK1, MME, CYP2E1, WIF1, NAE1, DAB2, SOX2,
SERPINB1, PIK3CA, OGG1, ERBB2, ERCC5, SERPINB4, KLK6, CD44, CCR7, SMG1, TWIST1, CRYAB, ADH1B, MST1R, SLC16A4, NDRG1, MGMT, NUDT1, ID1, IGF1, RASSF3, SERPINB3, PTPRC, DACH1, MIR146A,
CDKN2A, PTGS1, ATR, PMAIP1, KDM3A, NEIL2, IGF1R, CA9, ADM, ERCC4, BRAF, AKT1, ALDH2, XRCC1, SLC16A1, KLF4, CDKN1A, ERCC1, FOXP3, CCND1, HAVCR2, HGF, TIMP3, CDH1, MPO,
PRMT5, MIR149, NAT2, MIR21, GPN1
